GO term: response to gonadotropin-releasing hormone
Species: Mus musculus
Database: Gene Ontology annotations
Description: Any process that results in a change in state or activity of a cell or an organism (in terms of movement, secretion, enzyme production, gene expression, etc.) as a result of a gonadotropin-releasing hormone stimulus. Gonadotropin-releasing hormone (GnRH) is a peptide hormone responsible for the release of follicle-stimulating hormone (FSH) and luteinizing hormone (LH) from the anterior pituitary. GnRH is synthesized and released by the hypothalamus.
Identifier: GO:0097210
Synonyms: response to GnRH
Parent terms: is a response to peptide hormone
Child terms with annotated genes: cellular response to gonadotropin-releasing hormone (7)
Aspect: biological process
Evidence codes: IEA electronic annotation; ISO sequence orthology; ISS sequence or structural similarity

Genes annotated directly (2):
- Nr5a1 (nuclear receptor subfamily 5, group A, member 1): involved in, IEA
- Tcf12 (transcription factor 12): involved in, ISS; ISO

Further genes annotated to more specific terms (7):
Akr1c18 Gnrhr Mgarp Crhbp Anxa5 Gpr173 Umodl1
